microRNA set: RABL3
Species: Homo sapiens
Database: miEAA, miRTarBase mature

microRNAs (44):
hsa-miR-122-5p, hsa-miR-1297, hsa-miR-1306-5p, hsa-miR-150-5p, hsa-miR-1915-3p, hsa-miR-1976, hsa-miR-26a-5p, hsa-miR-26b-5p, hsa-miR-3149, hsa-miR-3198, hsa-miR-329-3p, hsa-miR-362-3p, hsa-miR-411-5p, hsa-miR-4275, hsa-miR-4279, hsa-miR-4309, hsa-miR-4446-5p, hsa-miR-4465, hsa-miR-4524a-3p, hsa-miR-4524b-3p, hsa-miR-454-5p, hsa-miR-4722-3p, hsa-miR-4726-3p, hsa-miR-4755-5p, hsa-miR-4781-3p,
hsa-miR-4788, hsa-miR-5006-3p, hsa-miR-504-3p, hsa-miR-562, hsa-miR-5697, hsa-miR-6513-3p, hsa-miR-6727-3p, hsa-miR-6729-3p, hsa-miR-6747-3p, hsa-miR-6764-5p, hsa-miR-6778-3p, hsa-miR-6793-3p, hsa-miR-6814-5p, hsa-miR-6823-5p, hsa-miR-6832-5p, hsa-miR-6840-3p, hsa-miR-6883-3p, hsa-miR-8062, hsa-miR-8485
